Organism: Homo sapiens
Source: Harmonizome dataset DisGeNET Gene-Disease Associations
Set type: disease
Association: gene-disease associations curated from genetic association studies
Measurement: genetic association by data aggregation from genome-wide association and other genetic association studies

Genes (10):
- C19orf12 (chromosome 19 open reading frame 12)
- CYP2U1 (cytochrome P450 family 2 subfamily U member 1)
- KCNQ2 (potassium voltage-gated channel subfamily Q member 2)
- MMUT (methylmalonyl-CoA mutase)
- NDUFAF3 (NADH:ubiquinone oxidoreductase complex assembly factor 3)
- NDUFB8 (NADH:ubiquinone oxidoreductase subunit B8)
- NDUFS2 (NADH:ubiquinone oxidoreductase core subunit S2)
- SCO2 (synthesis of cytochrome C oxidase 2)
- SLC30A10 (solute carrier family 30 member 10)
- SURF1 (SURF1 cytochrome c oxidase assembly factor)

Gene list: Abnormal Globus Pallidus Morphology
any structural anomaly of one of the basal ganglia involved with control of voluntary movement in the brain; consists of an external and an internal segment (Mammalian Phenotype Ontology, MP_0004081)
Link: https://www.disgenet.org/browser/0/1/0/C4025706
